Organism: Aspergillus nidulans FGSC A4
Source: Gene Ontology annotations
Aspect: biological process
Evidence codes: IBA biological aspect of ancestor; IEA electronic annotation

Genes annotated directly (1):
- ANIA_01933 (ORMDL family protein): involved in, IBA

Genes annotated directly: involved in, IEA (4):
ANIA_02333, ANIA_04992, ANIA_10452, ANIA_11072

Further genes annotated to more specific terms (12):
ANIA_00918, ANIA_02464, ANIA_03927, ANIA_04245, ANIA_04332, ANIA_04405, ANIA_05688, ANIA_07375, ANIA_08806, ANIA_10529, lcb2, lcbA

GO term: ceramide metabolic process
The chemical reactions and pathways involving ceramides, any N-acylated sphingoid.
Identifier: GO:0006672
Synonyms: ceramide metabolism
Parent terms: is a sphingolipid metabolic process
Child terms with annotated genes: glycosylceramide metabolic process (3); ceramide biosynthetic process (13); ceramide catabolic process (3)
